Dorsomedial nucleus of the hypothalamus, anterior part
Mus musculus, Enrichr library Allen Brain Atlas

Set type: genes expressed above or below the brain average in a brain structure
Resource: http://www.brain-map.org/

Up-regulated or higher (301):
Aamp, Abat, Abhd8, Acadsb, Adamts1, Adcyap1, Adgrg1, Adra2a, Agxt2, Aida, Aldh4a1, Alkbh4, Mak, Amhr2, Amigo3, Amy2b, Anapc4, Ankmy2, Anks6, Hap1, Aplp1, Apoa5, Arhgap27, Arhgap36, Arl10,
Armc9, Asb4, Ascl1, Ascl2, Asl, Aspm, Atad5, Ate1, Atoh1, Atp13a4, Atp13a5, Avil, Baiap3, Bex4, Blcap, Bsx, Bub3, C16ORF52, C17ORF80, C22ORF23, C2ORF68, C5ORF42, Calcr, Camsap1, Carmil3,
Cartpt, Ccdc180, Ccdc78, Ccdc82, Ccl24, Cd8b1, Cd99l2, Cdc7, Cdhr4, Cgref1, Chrm5, Cish, Clec1b, Cnga4, Cnn2, Col22a1, Coq8b, Csn2, Ctxn2, Cul4b, Cul7, Cybb, CYP2J2, Dapl1, Dcaf7,
Ddx39a, Ddx55, Dlk1, Dnajc11, Donson, Dph2, Dync2h1, Ece2, Ecel1, Efcab9, Ehhadh, Epcam, Erp29, Esr1, Esyt3, Ets2, Fah, Fam161a, Fbxo10, Fbxo17, Fezf1, Fgfr3, Fhl1, Fkbp6, Foxb1,
Foxj1, Frat1, Frmpd2, Fscn2, Fxyd6, Fzd5, Gabrq, Gal, Galns, Galr1, Gdpd2, Get1, Gjd4, Gnai2, Gnl3l, Gpc3, Gpc4, Gpld1, Gpr101, Gpr171, Gpr45, Gpr50, Gpx3, Grik1, Grin3a,
Grtp1, Gsx1, Gtf2h2, Gtf2i, Gtf3c2, Ngb, Hc, Hcrt, Hdac7, Hdc, Hfm1, Hspa13, Huwe1, Hyou1, Idh1, Il17f, Il27ra, Il4ra, Isl1, Itih3, KIAA1024L, KIF4A, Krtcap2, Lca5, Lfng,
Lgals8, LOC728392, Lrrc36, Lrrc45, Lrrc46, Lsamp, Ly96, Magel2, Mapk15, Marchf7, Marveld3, Mcfd2, Mdh2, Mesd, Mindy4, Mrgpre, Mycbpap, N4bp1, N4bp2, Naa20, Napepld, Ndrg2, Nenf, Nipal3, Nipal4,
Nkain2, Nlrc4, Nnat, Nol3, Nova1, Npy2r, Nr0b1, Nr5a1, Odad4, Oprd1, Or56a3, Or5ar1, Ormdl3, Otp, Oxt, Pacc1, Pam, Pcbp4, Pcsk1, Pcsk1n, Pcyox1, Pdia6, Pdxk, Peg10, Pfdn5,
Pgrmc1, Pitpnm1, Pkp3, Plagl1, Pmch, Podxl2, Poldip3, Ppm1n, Ppp1r14c, Prmt2, Prpsap2, Psmb4, Psme1, Ptch1, Pusl1, Qpctl, Rab9b, Rcn1, Rcn2, Rev3l, Rimklb, Ring1, Rpl10, Rpl31, Rpl3l,
Rpn1, Rps11, Rps12, Rps8, Rs1, RSPH3, Rtl5, Samsn1, Scg2, Sdc2, Sema4f, Siglecl1, Slc12a4, Slc1a4, Slc37a1, Slc6a11, Smad5, Snapc1, Sox11, Sox2, Spag16, Spag7, Spcs2, Spint2, Sptlc3,
Ssr1, Ssr4, Stard3nl, Strc, Surf4, Syce1, Tac2, Tacr3, Tbpl2, Tent5a, Tfcp2, Thsd1, Timp1, Tlr9, Tm2d3, Tm4sf20, Tmed10, Tmed4, Tmem106c, Tmem176a, Tmem176b, Tmem212, Tmx1, Tmx4, Tra2b,
Trhr, Tro, Ttc12, Ttll8, Tubgcp3, Ucn3, Ucp1, Usp22, Usp29, Vat1, Vat1l, Vim, Vwa3a, Wdr6, Wsb1, Zbtb5, Zcchc12, Zcchc18, Zdbf2, Zfp57, Zfr, Zmym3, Zmym5, ZNF23, ZNF519,
Zp3

Down-regulated or lower (300):
Ift20, Prrg2, Irak4, Mllt6, Polrmt, Tmem232, Gcnt3, Gmppb, Mtmr2, Hepacam2, ZNF174, Slc25a46, Ccdc157, Lrba, Cfap70, Zfp37, Grxcr1, Glcci1, Il13, Or6k2, Guca2b, Unc50, Gpr18, Otc, Ttc9,
Tmem106a, C7ORF55, Pfn3, Fut2, Crygc, Abo, TP63, Trim6, C10ORF107, Crybb2, Robo4, Fgd4, Ipp, Lcn10, Cops9, Tmem63b, Acsm5, Amtn, Emilin3, Ndufaf4, Dnm2, Cby2, Wnk4, KIAA0586, Magea10,
Lrguk, Scamp2, Eif5b, Dnai1, Thap12, Flt4, Ltb, Atf7ip2, Sycn, Tgif1, Khdc4, Tomm22, Capn1, Mylpf, Dhx38, Pkib, Gxylt2, LOC100129520, Epha2, Psd4, Sntb2, Ccne1, Esf1, Slc45a2, DAZ2,
Fam78a, Sgcg, Itgb4, Fam47c, Gpr160, Kcnk6, Dpp7, Usp44, Spty2d1, Ube2g1, Tmtc2, Klk8, P3h2, Gata6, Zkscan3, Pofut1, Mob3c, Arhgef19, Elp4, Inpp5d, Slc12a8, Ptchd3, Klhl6, Cdk5, Hoxd1,
Ubac1, Sytl1, Zic3, Dbf4, Fzd1, Smad3, Klrd1, Tas2r138, Soat1, Vwa3b, Mre11a, Fcer1a, Fcamr, Mrpl55, Wrn, Ush2a, Dio3, Hsd17b1, Cdca5, Hoxd12, Uba1, Lrg1, Pals2, Tc2n, Rxfp4,
Mob1b, Krtap15-1, Skp2, Ckmt2, Stat4, Lrrc39, C11ORF88, KIAA2018, Upp1, Snip1, Sucnr1, Lgi2, Plekho1, TCTE3, C17ORF97, Fcrl1, Rasef, Prss35, Fam3b, Kif9, Ptpre, C5ORF22, Prkd2, Harbi1, Gpkow,
Il9r, Gpr63, Pyroxd1, Ftmt, Map1lc3a, Ankrd12, Mc1r, Pxmp4, Klhl38, Poll, Cyp1a2, Cpa2, Ankmy1, Cnih3, Gpr155, Ccdc102a, Pkn3, C7ORF31, Slc36a3, Rft1, Ube2w, Alg1, Lrp4, Fdxacb1, C8b,
Dmrt2, Ahdc1, Ak7, Slc28a1, H3c8, Smc4, Elovl1, Gorab, ZNF707, Fabp6, Exoc2, Dnaaf10, Csf3, Bola1, Ptcd3, Rpf1, Pabpc1l, Ppp1r14d, Sun2, Nudt12, Adam18, Cela2a, Gins3, Mtnr1b, Tbxa2r,
Depdc1b, Atp8b3, Zfp770, Ube3b, Hoxa9, Dppa2, Ldlrad3, Nek6, Rras, Mfsd8, Gpr150, Gramd2a, Sh3pxd2a, Mettl4, Cyp2u1, Mblac2, C15ORF61, Trdmt1, Aoc3, Spry3, Hoxa6, Tmed5, Neto2, Amdhd1, Myo6,
Ift122, Cd7, Entr1, Yipf7, Chit1, Rpia, Nox3, Tmem238, Lrig2, Shroom4, Il23r, Ttc36, Hsd11b2, Slc37a4, Pls1, Abhd6, Tktl2, Zwilch, Hoxd3, Atg14, Stk10, Lrrc56, Plpp6, Ttc9b, Tuft1,
Pgp, Cd40lg, Lpin3, Heatr3, Egln3, Lamc3, Rnf19a, Ccdc93, Cpap, Zar1, Diaph1, Icam4, Ankrd53, Hltf, Mc2r, C1ORF210, Prr11, C16ORF46, Zfp212, Arl6ip4, Zbtb35, Aadacl4, Sctr, Pkd1l3, Wdr62,
Ints5, Adad1, Dph1, Ubqln3, Pno1, Tmem42, Gtsf1l, St3gal6, Supt7l, Rbak, Ankle1, Kif20a, Triap1, Ccna1, Styxl2, C1qtnf5, Rab33b, Irak1bp1, Evx2, Taf5l, Sgms2, Zbtb45, Asb11, Gcdh, Tmem134
